# craniotubular dysplasia Ikegawa type

Organism: Drosophila melanogaster
Source: Alliance of Genome Resources disease annotations
Evidence codes: IEA electronic annotation

A craniodiaphyseal dysplasia characterized by childhood-onset short stature in association with macrocephaly, dolichocephaly, or prominent forehead that has material basis in homozygous or compound heterozygous mutation in the TMEM53 gene on chromosome 1p34.1.

Associated genes (1):
- CG8245 (uncharacterized protein): implicated via orthology, IEA based on TMEM53 (Hsa), Tmem53 (Mmu)

Identifier: DOID:0112340
Synonyms: CTDI; TMEM53-RELATED CRANIOTUBULAR DYSPLASIA
Parent terms: is a autosomal recessive disease; is a craniodiaphyseal dysplasia
